# ectodermal dysplasia 1

Organism: Homo sapiens
Source: Rat Genome Database disease ontology annotations
Evidence codes: EXP inferred from experiment; IAGP association of genotype and phenotype; ISS sequence or structural similarity

A hypohidrotic ectodermal dysplasia that has material basis in X-linked recessive mutation in EDA on chromosome Xq13.1.

Genes annotated directly (1):
- EDA (ectodysplasin A): EXP from CTD; IAGP from ClinVar; IAGP from OMIM; 59 more

Identifier: DOID:0111664
Synonyms: anhidrotic ectodermal dysplasia 1; anhydrotic ectodermal dysplasia 1; Christ Siemens Touraine syndrome; CST syndrome; CST syndromes; ECTD1
Parent terms: is a X-linked recessive disease; is a hypohidrotic ectodermal dysplasia
